Organism: Sus scrofa
Source: Gene Ontology annotations
Aspect: molecular function
Evidence codes: IEA electronic annotation

Genes annotated directly (1):
- PYROXD1 (pyridine nucleotide-disulphide oxidoreductase domain 1): enables, IEA

Further genes annotated to more specific terms (9):
- ADH4
- CBR1 (carbonyl reductase 1)
- CBR3 (carbonyl reductase 3)
- CBR4 (carbonyl reductase 4)
- CRYZ (crystallin zeta)
- RTN4IP1 (reticulon 4 interacting protein 1)
- TP53I3 (tumor protein p53 inducible protein 3)
- VAT1 (vesicle amine transport 1)
- VAT1L (vesicle amine transport 1 like)

GO term: NADPH dehydrogenase activity
Catalysis of the reaction: NADPH + H+ + acceptor = NADP+ + reduced acceptor.
Identifier: GO:0003959
Parent terms: is a oxidoreductase activity, acting on NAD(P)H
Child terms with annotated genes: quinone reductase (NADPH) activity (5); NADPH dehydrogenase (quinone) activity (5)
